Disease: warfarin resistance
Species: Homo sapiens
Database: Rat Genome Database disease ontology annotations
Description: An inherited metabolic disorder that is characterized by a high tolerance for the drug warfarin.
Identifier: DOID:0080665
Synonyms: Coumarin Resistance; poor metabolism of coumarin
Parent terms: is a inherited metabolic disorder
Evidence codes: EXP inferred from experiment; IAGP association of genotype and phenotype

Genes annotated directly (5):
- APOB (apolipoprotein B): IAGP from ClinVar PMID:23593297
- APOE (apolipoprotein E): IAGP from ClinVar PMID:10213549
- CYP2A6 (cytochrome P450 family 2 subfamily A member 6): EXP from CTD; IAGP from ClinVar; IAGP from OMIM
- CYP2C9 (cytochrome P450 family 2 subfamily C member 9): EXP from CTD PMID:19899329; IAGP from OMIM
- VKORC1 (vitamin K epoxide reductase complex subunit 1): EXP from CTD PMID:14765194; IAGP from ClinVar; IAGP from OMIM
